Organism: Schizosaccharomyces pombe
Source: PomBase single-locus phenotype annotations

Genes whose perturbation gives this phenotype (1):
- ase1 (antiparallel microtubule cross-linking factor Ase1): ase1delta (deletion, microscopy) PMID:32502403

Phenotype: abnormal mitotic nuclear bridge midzone membrane domain organization
A cellular process phenotype observed in the vegetative growth phase of the life cycle in which nuclear envelope organization is abnormal in the region of the nuclear envelope that surrounds the mitotic nuclear bridge during mitosis.
Identifier: FYPO:0007548
Synonyms: abnormal mitotic nuclear bridge midzone envelope organization; abnormal mitotic nuclear bridge midzone membrane domain organization during vegetative growth; abnormal MMD organization; abnormal nuclear bridge midzone membrane domain organization; abnormal nuclear envelope organization at mitotic nuclear bridge midzone
Parent terms: is a abnormal nuclear envelope organization
